Organism: Candida albicans SC5314
Source: Gene Ontology annotations
Aspect: biological process
Evidence codes: IBA biological aspect of ancestor

Genes annotated directly (1):
- DUR3 (Dur3p): involved in, IBA

GO term: putrescine transport
The directed movement of putrescine into, out of or within a cell, or between cells, by means of some agent such as a transporter or pore. Putrescine is 1,4-diaminobutane, the polyamine formed by decarboxylation of ornithine and the metabolic precursor of spermidine and spermine.
Identifier: GO:0015847
Parent terms: is a polyamine transport
